Organism: Homo sapiens
Source: Harmonizome dataset CTD Gene-Disease Associations
Set type: disease
Association: gene-disease associations by manual literature curation
Measurement: association by literature curation

Genes (297):
ABCB1, CASP3, TNF, CYP3A4, TP53, FAS, IL6, VEGFA, BCL2, CAT, BAX, ABCC1, CDKN1A, RELA, MAPK3, MAPK1, CTNNB1, BCL2L1, FOS, CXCL8, CYP3A5, CYP2C9, IFNG, PTGS2, MMP9,
MAPK14, SERPINE1, FASLG, CCL2, JUN, CCND1, SOD2, PARP1, EGFR, CDKN1B, TNFRSF10B, VCAM1, CASP8, AKT1, CDK2, NFKBIA, HMOX1, STAT3, NOS2, GSTP1, GSK3B, ICAM1, MCL1, E2F1, ALDH1A1,
IL4, TNFSF10, CD44, MAPK8, ABCC2, PRKCD, CCNA2, CASP9, CYCS, NFKB1, IL1B, MYC, IL2, CFLAR, RRM2B, KCNH2, MMP2, IKBKB, MDM2, ERBB2, NQO1, CCNB1, GSTM1, CYP2D6, ABCC4,
FDFT1, CD40LG, BDNF, NR1I2, TNFRSF1A, MPO, THBS1, SLC22A2, TOP2A, CYP2C19, ABCC3, TFAP2A, TIMP1, TMPO, XIAP, GADD45A, TOP2B, SGK1, F3, SLC22A5, BID, BECN1, EGF, PRL, CYP2B6,
NRP1, IL10, BMP4, CYP2E1, CYP2C8, HSPD1, BIRC3, RPL6, DDIT3, CALCA, CASP2, NOS3, CYP1A2, CASP6, PTEN, PLAT, H2AX, EPO, BBC3, CASP7, TLR4, CYBA, TGFB1, PRKDC, FGF2,
MAP2K2, BCL2L11, NR3C1, RRM2, SRXN1, CCND3, BSCL2, IL1RN, SKP2, BRCA1, BAK1, HSPA1A, RB1, RUNX3, SOD1, GAP43, UGT1A6, ATM, CDK5, EGR1, SRGN, GCLM, ESR1, CREM, OSBPL10,
ATF2, CP, IGF1, NOX4, F2, XRCC3, TUBA4A, CREB1, GPX1, RAF1, CHFR, LDLR, EFNB3, PPARG, CYP1A1, IL23A, MAP2K1, PRNP, S100A9, MKI67, AXL, CES2, RELN, ZNF552, BAD,
ATF5, PF4, APOE, PLA2G4A, YWHAE, BIK, GJA1, RAD51, S100A8, BIRC7, KDM4B, KRT18, CEBPB, CYBB, TGFA, COL1A1, BIRC2, PRC1, COL18A1, SELL, IRS1, ABCG2, HMMR, PPP1R15A, EDNRB,
NPY, CHEK2, STIP1, ANXA4, CXCL10, CCNE1, SOCS3, ACTA2, AKT2, SNCA, NUPR1, CXCR4, IL12A, PLAUR, NR1I3, CHEK1, BTG2, MGMT, DRD2, TXNRD1, FUBP1, EPHX1, ID2, C3, CD14,
ATF3, DKK3, BRCA2, PDCD5, IGF1R, TIMP2, CTSD, UGT1A1, TPI1, PPBP, AGT, SERPINB2, HSP90AA1, CXCL5, UNG, BIN1, NKAIN1, E2F3, CDK1, CCL5, CASP10, GCNT2, MAP4K4, PDE4B, COL4A2,
TRPV1, IGFBP3, ARL6IP5, EFCAB7, MTOR, ABCA1, PDPK1, NBN, GSR, LMNA, AURKA, EIF2AK3, RBM34, RPS26P47, F2R, BIRC5, HMGB1, FER, KIF15, CTSL, CDKN2A, MMP1, CCN2, IL1R1, EGR2,
SULT1A1, GDF15, G6PD, SPARC, CREBBP, SELP, STAT1, DFFA, GNAI2, HMGA2, MALAT1, HRAS, ATR, TNFSF9, RBM17, NT5C2, STAT6, CDC25C, PRKCB, DBH, ITGB1, AIF1L

Gene set: Hypesthesia
Link: http://ctdbase.org/detail.go?type=disease&acc=MESH:D006987
